Relations of Homo sapiens ASZ1 in curated interaction databases, through Pathway Commons

ASZ1 interacts with BET1 (IntAct/BioGRID) [PMID 32296183]; C14orf180 (IntAct/BioGRID) [PMID 32296183]; DEFB127 (IntAct/BioGRID) [PMID 32296183]; HNRNPH1 (BioGRID) [PMID 26760575]; LPAR3 (IntAct/BioGRID) [PMID 32296183]; SLC35A1 (IntAct/BioGRID) [PMID 32296183]; SMIM1 (IntAct/BioGRID) [PMID 32296183]; TMEM218 (IntAct/BioGRID) [PMID 32296183]; TMEM97 (IntAct/BioGRID) [PMID 32296183]; TNFRSF10C (IntAct/BioGRID) [PMID 32296183]; TSG101 (BioGRID) [PMID 21880841]; TSPO2 (IntAct/BioGRID) [PMID 32296183].